# regulation of chromosome separation

Organism: Mus musculus
Source: Gene Ontology annotations
Aspect: biological process
Evidence codes: IBA biological aspect of ancestor; IEA electronic annotation; ISO sequence orthology; ISS sequence or structural similarity

Any process that modulates the frequency, rate or extent of chromosome separation.

Genes annotated directly (2):
- Csnk2a2 (casein kinase 2, alpha prime polypeptide): involved in, ISS; IBA; IEA; ISO
- Csnk2a1 (casein kinase 2, alpha 1 polypeptide): involved in, ISS

Further genes annotated to more specific terms (74):
- Smc2 (structural maintenance of chromosomes 2)
- Khdc3 (KH domain containing 3, subcortical maternal complex member)
- Smc4 (structural maintenance of chromosomes 4)
- Fbxo5 (F-box protein 5)
- Apc (APC, WNT signaling pathway regulator)
- Anapc11 (anaphase promoting complex subunit 11)
- Zfp207 (zinc finger protein 207)
- Ndc80 (NDC80 kinetochore complex component)
- Ube2c (ubiquitin-conjugating enzyme E2C)
- Rb1 (RB transcriptional corepressor 1)
- Psmg2 (proteasome (prosome, macropain) assembly chaperone 2)
- Cdc23 (CDC23 cell division cycle 23)
- Ncapg (non-SMC condensin I complex, subunit G)
- Ttk (Ttk protein kinase)
- Gen1 (GEN1, Holliday junction 5' flap endonuclease)
- Ccnb1 (cyclin B1)
- Ncaph2 (non-SMC condensin II complex, subunit H2)
- Ncaph (non-SMC condensin I complex, subunit H)
- Prap1 (proline-rich acidic protein 1)
- Bub1 (BUB1, mitotic checkpoint serine/threonine kinase)
- Bub1b (BUB1B, mitotic checkpoint serine/threonine kinase)
- Mapk15 (mitogen-activated protein kinase 15)
- Xrcc3 (X-ray repair complementing 3)
- Nsmce2 (NSE2/MMS21 homolog, SMC5-SMC6 complex SUMO ligase)
- Ska3 (spindle and kinetochore associated complex subunit 3)
- Tex14 (testis expressed gene 14 intercellular bridge forming factor)
- Ncapd2 (non-SMC condensin I complex, subunit D2)
- Mos (Mos proto-oncogene, serine/threonine kinase)
- Zwint (ZW10 interactor)
- Klhl22 (kelch-like 22)
- Anapc7 (anaphase promoting complex subunit 7)
- Mad2l1 (MAD2 mitotic arrest deficient-like 1)
- Tpr (translocated promoter region, nuclear basket protein)
- Cenpe (centromere protein E)
- Knl1 (kinetochore scaffold 1)
- Dync1li1 (dynein cytoplasmic 1 light intermediate chain 1)
- Prpf4b (pre-mRNA processing factor 4B)
- Haspin (histone H3 associated protein kinase)
- Cep192 (centrosomal protein 192)
- Cdca8 (cell division cycle associated 8)
- Incenp (inner centromere protein)
- Kntc1 (kinetochore associated 1)
- Anapc15 (anaphase promoting complex C subunit 15)
- Birc5 (baculoviral IAP repeat-containing 5)
- Arhgap33os (Rho GTPase activating protein 33, opposite strand)
- Ncapd3 (non-SMC condensin II complex, subunit D3)
- Zw10 (zw10 kinetochore protein)
- Numa1 (nuclear mitotic apparatus protein 1)
- Plscr1 (phospholipid scramblase 1)
- Spdl1 (spindle apparatus coiled-coil protein 1)
- Anapc5 (anaphase-promoting complex subunit 5)
- Spc24 (SPC24, NDC80 kinetochore complex component, homolog (S. cerevisiae))
- Cdc20 (cell division cycle 20)
- Bub3 (BUB3 mitotic checkpoint protein)
- Cdc16 (CDC16 cell division cycle 16)
- Spc25 (SPC25, NDC80 kinetochore complex component, homolog (S. cerevisiae))
- Atm (ataxia telangiectasia mutated)
- Cdk5rap2 (CDK5 regulatory subunit associated protein 2)
- Ska1 (spindle and kinetochore associated complex subunit 1)
- Rad21 (RAD21 cohesin complex component)
- Dusp1 (dual specificity phosphatase 1)
- Trip13 (thyroid hormone receptor interactor 13)
- Chfr (checkpoint with forkhead and ring finger domains)
- Aurkb (aurora kinase B)
- Plk1 (polo like kinase 1)
- Ncapg2 (non-SMC condensin II complex, subunit G2)
- Mad2l1bp (MAD2L1 binding protein)
- Mad1l1 (MAD1 mitotic arrest deficient 1-like 1)
- Lcmt1 (leucine carboxyl methyltransferase 1)
- Ik (IK cytokine)
- Usp44 (ubiquitin specific peptidase 44)
- Cul3 (cullin 3)
- Zwilch (zwilch kinetochore protein)
- Nuf2 (NUF2, NDC80 kinetochore complex component)

Identifier: GO:1905818
Parent terms: is a regulation of chromosome segregation
Regulates: regulates chromosome separation
Child terms with annotated genes: regulation of mitotic sister chromatid separation (61); regulation of meiotic chromosome separation (5); negative regulation of chromosome separation (38); positive regulation of chromosome separation (33)
